Organism: Mus musculus
Source: miEAA, KEGG mature

microRNAs (52):
- mmu-miR-10a-5p
- mmu-miR-221-3p
- mmu-miR-3089-5p
- mmu-miR-3085-3p
- mmu-miR-148b-3p
- mmu-miR-128-3p
- mmu-miR-3473a
- mmu-miR-146a-5p
- mmu-miR-9-5p
- mmu-miR-3064-5p
- mmu-miR-152-3p
- mmu-miR-292a-5p
- mmu-miR-290a-5p
- mmu-miR-3087-3p
- mmu-miR-337-3p
- mmu-miR-148a-3p
- mmu-miR-466q
- mmu-miR-1896
- mmu-miR-125a-3p
- mmu-miR-669c-3p
- mmu-miR-370-3p
- mmu-miR-466f-3p
- mmu-miR-129-1-3p
- mmu-miR-1195
- mmu-miR-709
- mmu-miR-672-3p
- mmu-miR-882
- mmu-let-7b-5p
- mmu-miR-335-3p
- mmu-miR-3470b
- mmu-miR-3106-5p
- mmu-miR-324-3p
- mmu-miR-3471
- mmu-miR-10b-5p
- mmu-miR-5113
- mmu-miR-125a-5p
- mmu-miR-467f
- mmu-miR-706
- mmu-miR-3082-5p
- mmu-miR-301b-3p
- mmu-miR-185-5p
- mmu-miR-3092-3p
- mmu-miR-5125
- mmu-miR-15a-5p
- mmu-miR-3099-3p
- mmu-miR-24-3p
- mmu-miR-19b-3p
- mmu-miR-5135
- mmu-miR-298-5p
- mmu-miR-339-5p
- mmu-miR-129-2-3p
- mmu-miR-681

microRNA set: Proteasome
